GO term: recombinational interstrand cross-link repair
Species: Candidozyma auris
Database: Gene Ontology annotations
Description: Removal of a DNA interstrand crosslink (a covalent attachment of DNA bases on opposite strands of the DNA) and restoration of the DNA by a mechanism that involves the exchange, reciprocal or nonreciprocal, of genetic material between the broken DNA molecule and a homologous DNA region.
Identifier: GO:0036298
Synonyms: recombination-dependent interstrand cross-link repair
Parent terms: is a recombinational repair; is a interstrand cross-link repair
Aspect: biological process
Evidence codes: IEA electronic annotation

Genes annotated directly (2):
- B9J08_000907: acts upstream of or within, IEA
- RAD51 (recombinase RAD51): acts upstream of or within, IEA
